GO term: interleukin-21-mediated signaling pathway
Species: Homo sapiens
Database: Gene Ontology annotations
Description: The series of molecular signals initiated by interleukin-21 binding to a receptor on the surface of a target cell, and ending with the regulation of a downstream cellular process, e.g. transcription.
Identifier: GO:0038114
Synonyms: IL-21-mediated signaling pathway; interleukin-21-mediated signalling pathway
Parent terms: is a cytokine-mediated signaling pathway; part of cellular response to interleukin-21
Aspect: biological process
Evidence codes: IEA electronic annotation

Genes annotated directly (1):
- IL21R (interleukin 21 receptor): involved in, IEA

Complexes and other annotated entities (1):
- Interleukin-21 receptor-ligand complex: involved in, IEA
